GO term: positive regulation of establishment of bipolar cell polarity
Species: Nakaseomyces glabratus CBS 138
Database: Gene Ontology annotations
Description: Any process that increases the rate, frequency or extent of the establishment of bipolar cell polarity.
Identifier: GO:0061173
Parent terms: is a positive regulation of cellular process; is a regulation of establishment of bipolar cell polarity
Regulates: positively regulates establishment of bipolar cell polarity
Aspect: biological process
Evidence codes: IEA electronic annotation

Genes annotated directly (2):
- CAGL0K10318g: acts upstream of or within, IEA
- CAGL0M10153g: acts upstream of or within, IEA
